dopaminergic neuron differentiation
Sus scrofa, Gene Ontology annotations

The process in which a neuroblast acquires the specialized structural and functional features of a dopaminergic neuron, a neuron that secretes dopamine.

Identifier: GO:0071542
Parent terms: is a neuron differentiation
Child terms with annotated genes: midbrain dopaminergic neuron differentiation (7)
Aspect: biological process
Evidence codes: IBA biological aspect of ancestor; IEA electronic annotation

Genes annotated directly (1):
- NR4A2 (nuclear receptor subfamily 4 group A member 2): involved in, IBA; IEA

Genes annotated directly: involved in, IEA (10):
FOXA2 LMX1A LRP6 OTX2 PHOX2B PITX3 SFRP1 VEGFD WNT1 WNT5A

Further genes annotated to more specific terms (4):
- CTNNB1 (catenin beta 1)
- WNT2 (Wnt family member 2)
- WNT3 (Wnt family member 3)
- WNT9B (Wnt family member 9B)
